ventral spinal cord development
Homo sapiens, Gene Ontology annotations

The process whose specific outcome is the progression of the ventral region of the spinal cord over time, from its formation to the mature structure. The neurons of the ventral region of the mature spinal cord participate in motor output.

Identifier: GO:0021517
Parent terms: is a animal gross anatomical part developmental process; part of spinal cord development
Child terms with annotated genes: ventral spinal cord interneuron differentiation (3); spinal cord motor neuron differentiation (7)
Aspect: biological process
Evidence codes: IBA biological aspect of ancestor; IEA electronic annotation; IMP mutant phenotype; ISS sequence or structural similarity

Genes annotated directly (4):
- DCTN1 (dynactin subunit 1): involved in, IMP PMID:18305234
- PAX6 (paired box 6): involved in, ISS; IEA
- LRP8 (LDL receptor related protein 8): involved in, IBA
- GLI2 (GLI family zinc finger 2): involved in, ISS

Genes annotated directly: involved in, IEA (4):
DAB1 LHX1 RELN VSTM5

Further genes annotated to more specific terms (10):
MDGA2, ISL1, FOXN4, LMO4, TBX20, DLL4, MNX1, ZC4H2, SERTM2, ASCL1
